regulation of sister chromatid segregation (GO:0033045)
Mus musculus, miEAA, GO Annotations indirect mature

microRNAs (44):
- mmu-miR-467f
- mmu-miR-669c-3p
- mmu-miR-3084-3p
- mmu-miR-151-3p
- mmu-miR-377-3p
- mmu-miR-466q
- mmu-miR-706
- mmu-miR-1199-5p
- mmu-miR-3109-3p
- mmu-miR-5135
- mmu-miR-129-2-3p
- mmu-miR-709
- mmu-miR-5617-5p
- mmu-miR-3082-5p
- mmu-miR-342-3p
- mmu-miR-3064-5p
- mmu-miR-544-5p
- mmu-miR-6380
- mmu-miR-362-3p
- mmu-miR-3961
- mmu-miR-674-5p
- mmu-miR-3065-5p
- mmu-miR-5113
- mmu-miR-665-3p
- mmu-miR-466f-3p
- mmu-miR-329-3p
- mmu-miR-10a-5p
- mmu-miR-3110-5p
- mmu-miR-5101
- mmu-miR-3089-5p
- mmu-miR-5125
- mmu-miR-3097-3p
- mmu-miR-876-5p
- mmu-miR-717
- mmu-miR-10b-5p
- mmu-miR-339-5p
- mmu-miR-546
- mmu-miR-3473d
- mmu-miR-3085-3p
- mmu-miR-298-5p
- mmu-miR-129-1-3p
- mmu-miR-1896
- mmu-miR-3102-5p
- mmu-miR-1195
